patent ductus arteriosus
Rattus norvegicus, Alliance of Genome Resources disease annotations

A congenital heart defect characterized by the persistent opening of fetal DUCTUS ARTERIOSUS that connects the PULMONARY ARTERY to the descending aorta (AORTA, DESCENDING) allowing unoxygenated blood to bypass the lung and flow to the PLACENTA. Normally, the ductus is closed shortly after birth.

Identifier: DOID:13832
Synonyms: patency of the ductus arteriosus; PATENT DUCTUS ARTERIOSUS 1; patent ductus arteriosus familial; patent ductus botalli; PDA; PDA1
Parent terms: is a congenital heart disease
Child terms with annotated genes: Fontaine progeroid syndrome (1); Char syndrome (1)
Evidence codes: IEA electronic annotation

Associated genes (15):
- Acta1 (actin, alpha 1, skeletal muscle): implicated via orthology, IEA based on ACT1 (Sce)
- Acta2 (actin alpha 2, smooth muscle): implicated via orthology, IEA based on ACT1 (Sce)
- Actb (actin, beta): implicated via orthology, IEA based on ACT1 (Sce)
- Actbl2 (actin, beta-like 2): implicated via orthology, IEA based on ACT1 (Sce)
- Actc1 (actin, alpha, cardiac muscle 1): implicated via orthology, IEA based on ACT1 (Sce)
- Actg1 (actin, gamma 1): implicated via orthology, IEA based on ACT1 (Sce)
- Actg1-ps4 (actin, gamma 1, pseudogene 4): implicated via orthology, IEA based on ACT1 (Sce)
- Actg1l1 (actin, gamma 1 like 1): implicated via orthology, IEA based on ACT1 (Sce)
- Actg2 (actin gamma 2, smooth muscle): implicated via orthology, IEA based on ACT1 (Sce)
- Myh11 (myosin heavy chain 11): implicated via orthology, IEA based on MYH11 (Hsa)
- Myocd (myocardin): implicated via orthology, IEA based on Myocd (Mmu)
- Prdm6 (PR/SET domain 6): implicated via orthology, IEA based on PRDM6 (Hsa)
- Ptgis (prostaglandin I2 synthase): implicated via orthology, IEA based on PTGIS (Hsa)
- Sox17 (SRY-box transcription factor 17): implicated via orthology, IEA based on SOX17 (Hsa)
- Tfap2b (transcription factor AP-2 beta): implicated via orthology, IEA based on TFAP2B (Hsa); IEA based on TFAP2B (Hsa), Tfap2b (Mmu)

Further genes annotated to more specific terms (1):
- Slc25a24 (solute carrier family 25 member 24)
